Organism: Xenopus tropicalis
Source: Gene Ontology annotations
Aspect: molecular function
Evidence codes: IBA biological aspect of ancestor

Genes annotated directly (2):
- ufc1 (ubiquitin-fold modifier conjugating enzyme 1): enables, IBA
- ufl1 (UFM1-specific ligase 1): enables, IBA

GO term: UFM1 transferase activity
Catalysis of the transfer of UFM1 from one protein to another via the reaction X-UFM1 + Y = Y-UFM1 + X, where both X-UFM1 and Y-UFM1 are covalent linkages.
Identifier: GO:0071568
Parent terms: is a ubiquitin-like protein transferase activity
Child terms with annotated genes: UFM1 conjugating enzyme activity (1); UFM1 ligase activity (1)
